Organism: Mus musculus
Source: Gene Ontology annotations
Aspect: molecular function
Evidence codes: IEA electronic annotation; ISS sequence or structural similarity

Genes annotated directly (3):
- Rnase1: enables, IEA
- Ear4: enables, IEA
- Rnase2b: enables, IEA; ISS

GO term: ribonuclease A activity
Catalysis of the endonucleolytic cleavage of RNA to 3'-phosphomononucleotides and 3'-phosphooligonucleotides ending in C-P or U-P with 2',3'-cyclic phosphate intermediates.
Identifier: GO:0004522
Synonyms: alkaline ribonuclease activity; ceratitis capitata alkaline ribonuclease activity; ribonucleate 3'-pyrimidino-oligonucleotidohydrolase activity; ribonucleic phosphatase activity
Parent terms: is a RNA endonuclease activity; is a phosphorus-oxygen lyase activity
